# Brd4 (bromodomain containing 4) (part 2 of 5)

Organism: Mus musculus
Source: TFLink, small- and large-scale evidence

Targets, continued:
Mospd2, Galnt17, Ufm1, Plch2, Hexim2, Hopx, Ecm1, Ccdc15, Chordc1, Ppia, Ccr5, A530064D06Rik, Aqp2, Srp9, Spo11, Dnd1, Hrh2, Trim62, Fbll1, Nipbl, Igsf23, Satb1, Htatsf1, Xrcc1, Alx4,
Cap2, Gm20431, Ncbp1, Usp47, Mapk1ip1l, Cox7a2l, Cyp2d40, Rhou, Suv39h1, Neurl2, Lsm14b, Slco1a7, Sgcg, Uqcr10, Chd2, Spsb3, Pnpt1, Inhbc, Serpina7, Lyzl4, Cpt1b, Rab42, Rorb, Ereg, Sf3a2,
Bptf, Sack1a, Fbxo3, Mov10l1, Lcorl, Zfp36l2, Pzp2, Zfp318, Cbr4, Snx31, Rbm25, Smg1, Stx12, Pcdh17, Fgf18, Pofut1, Zfp825, Pex14, Nckap1, Rnft2, Cnbp, Phf14, Phactr2, Samd5, Pip4k2c,
Smim29, Chmp1b2, Cyp4a12b, Adnp2, Bloc1s6, Aifm3, Sar1a, Kdm3a, Tmem119, Kbtbd3, Trav13n-4, Hand1, Faah, Lrrc28, Atp1a2, Mdc1, Mrpl23, Fignl2, Usp46, Spata3, Ccdc50, Pou2f1, Plk4, Cdhr2, Ms4a12,
Dop1b, Fzd8, Lpgat1, Prox2, Npy1r, Reep2, Hnrnpd, Chst11, Acot9, Kidins220, Psmb7, Wfdc10, Slc14a1, Pex11g, Traj31, Srrm1, Cryba2, Bcas3, Zfp422, Kng2, Map7d2, Ckmt2, Asah1, Dnm2, Epcam,
Mup3, Luc7l, Depdc5, Tmem71, Lratd2, Nipsnap1, Fabp4, Dars1, Prpf4b, Ttbk2, Rhot1, Septin12, Slc9a5, Xrra1, Elf4, Uba6, Or2r2, Trp53bp2, Cnot6, Dolk, Pwwp3b, Slc68a2, Hdgfl3, Pwp2, Rpl18a,
Jam2, Dpp8, Cbll1, Clasrp, Tprg1l, Mib2, Cyp4v3, Tsc22d4, Zfas1, Abhd15, Or4d1, Adar, Cenpo, Rragc, Slc16a12, Olfm1, Nup93, Fbln7, Calca, Ufsp1, Eml5, Fgd1, Cox6a2, Map3k9, Pgls,
Prdm6, Tmem177, Inafm1, Kmt2b, BC106179, Wdr48, Knop1, M1ap, Axin1, Tlnrd1, Kit, Trav13-5, Safb, Slc6a9, Ppil4, Agap2, Ttc33, S1pr5, Dok6, Brcc3, Adgrl3, Fgfr4, Sema3d, Nktr, Ptgir,
Zfand1, Osbpl9, Hunk, Psmb2, Fbxo28, Slfn1, Ltn1, Senp6, Trbj1-4, Rfc1, Col6a6, Ugdh, Vangl2, Pabpc6, Ganc, Mapk8ip3, Fitm2, Slc24a2, Srpx2, Cyp51, Snx12, Spice1, Ankrd33b, Zfp526, Arrdc5,
Gm14137, Rab44, Kcng4, Rac2, Zfp69, Haus4, Pbx4, Zfp661, Ccdc174, Uimc1, Jrkl, Cisd1, Ncstn, C1ql1, Ackr4, Tor2a, Ahsa2, Arhgap18, Rusc1, Crip1, Smyd2, Ddah2, S100a9, Cacng6, Ggt6,
Cldn7, Commd4, Sox12, Slc9a2, Nat8f1, Cimap2, Pet100, Epha7, Dis3l2, Oard1, Eif2ak4, Pid1, Col2a1, Slc27a5, Trmt2b, Evx1, Heatr4, Dgke, Lars2, Lyz1, Pax4, Ell2, Jmjd8, B3galnt1, Fcgr3,
Tc2n, Gm42420, Kmt2d, Galnt11, Or10a48, Pigs, Olah, Barx2, Oas1a, Klf5, Tnfaip8l2, Fbp2, Tet1, Zfp846, Ahnak, Crhr2, Klrb1a, Pdcd5, Scgb1c1, Timp3, As3mt, Mgmt, Scnn1a, Net1, Fer,
Mtnr1b, Trbv13-1, Akap11, Trav3-1, Traj28, Trim34a, Trim2, Rhbdl1, Il6, Zfp128, Adamts6, Pigc, Ccdc9b, Rnf4, Sez6l, Tor3a, Macf1, Btbd16, Gpd2, Slfn14, Apold1, Kel, Cldn34c1, Esf1, Ptprq,
Rgs9, Uqcc3, Bbc3, Chrnb4, Vma12, Sema3a, Ctif, Nsun6, Cavin3, Rpsa, Cib4, Bank1, Nhsl1, Coq5, Dvl3, Rfc5, Ankrd13d, Stag1, Arfgef1, Tmem164, Tlr13, Polr3c, Mpeg1, Armc5, Zyg11b,
Bcl11a, Atp5f1b, Prss54, Klhl7, Phc2, Il17ra, Obscn, Ogfod2, Pknox2, Arl10, Corin, Cox6b1, Timeless, Kif19b, Krt222, Acr, Coxfa4l3, Trac, Jtb, Bax, Acvr2b, Rbm26, Acp3, H2ac6, Fat1,
Mab21l2, Nkx3-1, Dbp, Pla2g4a, Siglec15, Cldn2, Ranbp3, Fbxl21, Ephx1, Slc25a42, Ncf4, Akt2, Spata17, Tmem115, Rpgrip1, Actl6b, Hnrnpll, Amer2, Helb, Slc35f6, Syncrip, Fezf2, Gm13275, Muc1, Dnajc5b,
Tspan8, Alms1, Tbc1d9, Dppa5a, Eci3, Krt75, Cfap97d2, H1f10, Pgam1, Gcn1, Tcf3, Ncf2, Nr2e3, Fam78b, Ccdc28b, Adgre5, Gm26596, Il18, Rnf213, Wdr91, Gng3, Msrb1, Afm, Manf, Tgm2,
Tmem167, Cstdc5, Sc5d, E130116L18Rik, Tsnax, 3110070M22Rik, Sgpp1, Gm10428, Tcof1, Rnf123, Fkbp4, Rab1b, Gldc, Accsl, Zfp212, Cacfd1, Vps37d, Bub1b, Ddit3, Chit1, Gng12, Kif9, Trim44, Rad54l2, Smim12,
Rdh16f1, Dspp, Lvrn, Smim14, Smim40, Pcdha11, Wdr6, Tac4, Scaf1, Rom1, Nmral1, Chrng, Ca5b, Acer3, Pnpla1, Efnb3, Ankrd34b, Polr1h, Gne, Zfp830, Trmt10b, Taf7, Zfyve9, Tmprss4, Cep112,
Aph1b, Zdhhc2, Rnf126, Slc39a3, Cast, Ifit1, Ablim3, Or13l2, Phxr2, Adam2, Abcc2, Zfp949, Nr2c2ap, Myh10, Ptms, Mettl24, Chst12, Eya2, Prdm16, Dst, Mpc2, Zcchc3, Dppa4, Dio2, Fgf17,
Slc35g1, Rapgefl1, Dcaf8, Ddo, Acy3, Pth2r, Vegfd, Man2b1, Grap, Pprc1, Aak1, Mei1, Rbm19, Slc37a4, Ttc28, Aldob, Dzank1, Timm44, Lmbrd2, Aup1, Edem2, Ap3s2, Calb1, Pld6, Cptp,
F2r, Snx2, Mgrn1, Cfap410, Spag1, Zfp385c, Ccdc152, Dgkq, Dnajc14, Smarcad1, Slc25a1, Lair1, Dhx9, Diaph2, Trpc4ap, Slc35e2, Gak, Htr1d, Ankrd28, Chst13, Ss18, Notch1, Kdm1a, Il22ra2, Cerk,
Lif, Zcchc8, Psme1, Kcnq3, Prkar1b, Porcn, Mrm3, Tef, Gsk3a, Ppp2r5a, Paxx, Tarm1, Ddx19b, Spink6, Ubqln1, Kdm2b, Zbed6, Snx15, Rhbg, Lce6a, Rhno1, Ubfd1, Mxi1, Rskr, Cdc45,
Prokr1, Slc17a8, Lonp2, Chst7, Smim10l1, Dda1, Fxyd6, Homer1, Cyp2b10, Gm5478, Gm128, Klhl30, Glp2r, Nubp2, Prpf40a, Gm9376, A630023A22Rik, Atg3, Chrna9, Trmt2a, Ssr2, Leap2, Prf1, Evi2b, Txndc16,
Nsmaf, Zscan12, Zfp459, Mrtfa, Vat1, AU040320, Mrpl13, Rabac1, Phlda2, Lyn, Sap30bp, Larp4b, Tmem266, Capn3, C3ar1, Vps36, H2ac10, Stk35, Morf4l1, Top1, Heyl, Rwdd4a, Gm13274, Smim13, Rcn1,
Dusp18, Pcgf2, Ddah1, Gm5150, Fzr1, Suclg1, Gstp1, Epc1, Spint1, Erap1, Rapgef2, Boc, Saa4, Btbd3, Ccna2, Slc25a18, Fdx1, Acot13, Eddm13, Cdh8, Or13j1, Traj33, Pklr, Clspn, Mob2,
St6galnac6, P3h3, Dock2, Syt11, Ermardl2, Magohb, Slc6a8, Pla2g6, Fry, Trav4-4-dv10, Pex5, Cacng4, Rasa1, Cnot7, Fastk, Orm2, Casd1, Fam168a, Ppp1r36, B4galnt3, Pmpcb, 1700109H08Rik, Foxn3, Ighv1-62-3, Elovl3,
Vav2, Lurap1l, Rhobtb3, Kdm6a, Cndp2, Lrrc27, Ribc2, Jmy, Ndst3, Rab28, Hbq1b, Bckdha, Clec4a4, Snapc2, Pcdhgc3, Ifi204, Gc, Pramel13, Parp14, Rpp25l, Pdcd6, Zfp773, Slco3a1, 9030624G23Rik, Bnc1,
Ccdc24, Pja1, Gnai3, Asb16, Dcph1, Srd5a3, Prpf31, Tspan6, Cyp17a1, Slc18b1, Phlpp2, Rasgrf2, Morc2b, Apc, Snx29, Actr10, Ndrg4, Gprin2, Trip10, Clca1, Trmt1, Meox2, Ctrc, Agfg2, Mtcl2,
Mucl2, Cldn1, Flywch1, Apaf1, Wnt5a, Fhl3, Meak7, Lhx1, Xkr4, Synpo2l, Prl6a1, Gsdme, Bcdin3d, Timm13, Acadm, Foxg1, Kansl1, Pcnx4, Epha10, Ighv1-54, Srebf2, Sec22b, Svs6, Emc8, Cep55,
Syce1, Vwa5b1, Echdc1, Cyb5a, Ccni, Pcnx3, Clta, Crabp1, Zfp385a, Ebp, Pabpn1, Ppp4c, Nfyb, Etv1, Dcbld2, Greb1, Calml3, Defb39, Smad3, Slco4a1, Il13ra2, Fcf1, Taf6, Mogat1, Ykt6,
Atp6v1h, Derl2, Wdpcp, Pih1d1, Slc44a2, Nfix, Ociad1, Pcsk5, Prss35, Bbof1, Tmem63a, Mecp2, Gm21863, Hirip3, Gm5565, Lmod2, Chrdl2, Pate1, Hnrnpm, Bmyc, Adgrb3, Fcna, Elmo2, Cdiptos, Pdcd6ip,
Emx1, Nt5dc3, Xrcc6, Kpna6, Zfp280b, Pcdhga4, Hpn, Bbs4, Dkc1, Tbc1d24, Slc41a2, Maml3, Plxnb3, Il21, Cyp26a1, Zfp768, Fam8a1, Jag2, Gpr85, Laptm5, 4933406P04Rik, Kcnj1, Fgfbp1, Rsph6a, Bfsp1,
Pigq, Sema4g, Vps37c, Fgf14, Pcdhb5, Ptbp3, Gm2381, Scand1, Mios, Cmklr2, Rgs17, Naa50, Zfp119a, Ubap2l, Cyp3a57, Pdcd7, Plcl2, Fgf4, Cyth1, Atm, Smim1, Hnrnpc, Gtpbp3, Zbtb8b, Yipf2,
Tnfrsf18, Helq, Fmo4, Grid2, Kcnk3, Zbtb11, Ogg1, Cnot9, Bdp1, Tchp, Kcnip2, Kif19a, Coa7, Zkscan5, Mex3a, Lpxn, Abhd10, Uqcc5, Tsnaxip1, Map3k3, Wdr27, BC034090, Zfp950, Mak16, Unc13d,
Plbd2, Dlx5, Cenpi, Onecut1, Antkmt, Prss45, Lipo3, Srf, Tmem144, Me1, Synj1, Lmo1, Ak5, Msh4, Mrc2, Bms1, Serpina3n, Arhgap23, Hcn4, Fbp1, Itgb1, Gpr15, Ric8b, Phospho1, E030018B13Rik,
Lpar4, Them4, Zfpm1, Mrpl32, Art2b, Taf10, Tnfaip8l3, Fam135a, Tbx20, Srp14, Mpdu1, Gm10717, Daam1, Fbln1, Thoc7, Stac, Dcun1d2, Mageb16, Dusp19, Slco2a1, Ppp1r1a, Ywhah, Agtrap, Tmem82, 3300002I08Rik,
Serpinb6a, Pcdh1, Erlec1, Mycbpap, Zfp36, U2af1, Ptcra, Lenep, Cdh13, Abi3bp, Or11i1, Cobll1, Esyt3, Rab20, Fanci, Gp1ba, Ms4a8a, Hs3st1, Cimip2a, Son, Sh3bp5l, Tmc8, Hs3st3a1, Aplf, Brsk2,
Anxa4, Sync, Niban2, Vgll4, Dapk3, Grik5, Rere, S1pr3, Duox2, Slc38a10, Tunar, Ndufa11, Klhl8, C1qa, Pacsin1, Dhrs11, Lrp2, Dnmt3l, Dolpp1, Mrps2, Gm14548, Tcerg1l, Atf6, Plat, Coq10b,
Nsa2, Gckr, Dus4l, Clec4g, Slc51b, Rpl21, Coq8a, Pla2g2c, Ctla4, Selenow, Ppm1h, Vps37a, Il15ra, Sowahc, Rps6kb2, H2-Eb2, Cd34, Pex3, Edem3, C1galt1, Trim54, Fem1b, Tnfrsf22, Actn1, Gabrp,
H2ac7, Tesmin, Psph, Try4, Maea, Rdh1, Kcnj4, Itih5, Apc2, Clstn3, Zfp563, CN725425, Traj44, Myl1, Il18bp, Ido2, Tubb6, Pheta1, Elp5, Lpo, Serbp1, Ccn5, 2010109A12Rik, Bag3, Zfp608,
Tmem97, Dcaf5, Plxdc1, Tespa1, Fbxw17, Cnpy2, Tst, Lasp1, Zfp617, Atcay, Capstert, H2-M2, Megf9, Parva, Wnt3, Mup7, Pdxk, Lsm12, Uqcrb, Dffb, Cdrt4, Tm9sf4, Col24a1, Slc35a4, Washc2,
Pola1, Nmnat2, Isyna1, Camk2n2, Dpy30, Ube2w, Gm49486, Jag1, Fgf23, Mob3a, Eef1d, Piwil4, Tmtc4, Fancg, Mphosph10, Macir, Ptprr, Czib, Itm2a, Mup6, Hgd, Slco1a1, Sucla2, Tbrg4, Minar1,
Egln2, Pfkp, Nckipsd, Otop2, Ap2m1, Vezf1, Tnrc6b, Tmem271rt, Znrf3, D3Ertd751e, Nudc, Dlk2, Atp12a, Alcam, Wdr12, Gm10643, Emcn, Elf1, Inka1, Bag4, Polr2l, Gcgr, Dnm1, Ackr5, Cited2,
Ces1b, Chtf8, Cd72, Bltp3a, Zfp84, Sgo2b, Zcchc24, Tstd3, Celf1, Cntnap5c, Rwdd2a, Dennd1b, Itga2b, Gramd1c, Rasd1, Atp4a, Ift25, Tectb, Cyp39a1, Prr19, Dnajc30, Map2, Gpr19, Tnfrsf8, Aatk,
Galnt18, Uba5, Ltf, Aldh6a1, Tfap2c, Pitpnm1, Kcnn1, A730015C16Rik, Matn4, Tex53, Myh4, Foxa1, Zfp281, D630039A03Rik, Cxxc5, Otud6a, Slx1b, Invs, Fbxo2, Fzd5, Ddrgk1, Dync2i1, Vwa3a, Qtman, Zbtb20,
Lats2, Cd48, Tbc1d23, Lhx5, Ift88, Pde5a, Hoxd1, Jkamp, Tekt2, Brk1, Gtf2e1, Ctnna3, Prrx2, Tmem88, Ndufaf5, Ddx49, Tmed10, Dnaaf1, Asf1b, Ehmt2, Nup37, Mgl2, Nme5, Ctsb, Lamc3,
Dpysl2, Psmg2, Ugt1a9, Zfp446, Hemk1, Cyba, Cdc42ep1, Bcap31, Mill2, Plekhh2, Abt1, Rpl6, Naa60, Ppfia4, Dbi, Zkscan16, Lrrc8d, Fiz1, Frg2f1, Zfand6, Sec16b, 4933415A04Rik, Fbxo36, Trmt1l, Mapk11,
Dnal4, Mtarc2, Vit, Sorcs1, Nqo1, Pros1, Tstd2, Bcl2l14, Fzd2, Jph4, Ptpn3, Matcap1, Traj21, Get4, Garin1a, Jpt2, Marveld1, Dync1h1, Tasor, Cog5, U2af1l4, Lamb2, Ptges3, Aga, Ubiad1,
Taf1a, Pip4p2, Dennd2d, Zc3h12d, Apoc4, Cnksr3, Cacna2d1, Zfp277, Cthrc1, Zfp300, 1700028K03Rik, Romo1, Slc67a2, Zfp455, Id1, Nprl2, Zfp35, Mctp2, Irf1, Izumo1, Slc9a7, Zfp503, Arhgef25, Tmco4, Prrt4,
Crip3, Kcnn3, Pla2g4b, Ido1, Rttn, Man1b1, Rims2, Cyp2t4, Traj41, Map4k2, Lrrc59, Rpl19, Chmp5, Rbm27, Uqcr11, Dhrs13, Sec24a, Cdc14b, Slc25a26, Frzb, Vps26c, Snapin, Atp5mc1, 6820408C15Rik, Nipsnap3b,
Gpt2, Tubgcp4, L3mbtl4, Erp44, Gtf2a1l, Ankrd42, Eef1g, Fbxo22, Unc13a, Sdcbp, Pck2, Anapc13, Pdzd7, Agap1, Xlr3a, Fam53c, Zfp758, Slc6a11, Fam228b, Txndc11, Psmd8, Trap1, Ntn1, Lrig2, Gyg1,
Lypd4, Mblac1, Ddb2, Micos13, Slc25a20, Mtmr3, Ttc27, Dck, Zwint, Cpne1, Wdsub1, Mri1, Ppp1r12c, Specc1, Tmprss3, Cald1, S100a14, Sectm1b, Zscan26, Mosmo, Gm20458, Gm9881, Il5, Ms4a4a, Slc6a15,
Chst8, Zfp46, Sphk2, Cd109, Shld2, Abhd11, Dsn1, Usp14, Rev1, Cd53, Eif2s2, Nutf2, Cyld, Tatdn3, Wnt2b, Hsd3b3, Tspan15, Cntln, Telo2, Nop10, Exoc8, Rpl22l1, Hdac4, 4931400O07Rik, Rbms2,
Peak1, Dvl2, Myo5b, Pten, Fryl, Styk1, Smad7, Mlycd, Gfpt2, Ablim1, Sdcbp2, Gorab, Arap1, 6030452D12Rik, Liat1, Ube2b, Mccc1, Slc25a13, Gm6020, Insyn1, Llgl2, Tor1aip1, Zfp414, Frmd5, Cdh17,
Styx, Pnkp, Klk9, Lypd6b, Fam43b, Nr1h4, Phf12, Syngr4, Cep192, Marchf8, Hexim1, Actl6a, Il9, Acan, Dcxr, Fam187b, Traj4, Tdrp, Txndc9, Ccdc121, Rpl9-ps6, Rabl2, Rrp1b, Ptpn2, Cav3,
Rpl28, Sgms1, Clu, Taz, Tmem233, Fndc3b, Yeats2, Eif5b, Elapor1, Thoc1, Slbp, Fus, Irag2, Ndnf, Cnst, Ugt1a10, Srrd, Slc60a2b, Angel2, Rexo5, Dnali1, Rad54l, C8b, Or55b10, Ddx20,
Lrat, Padi6, Pias4, Krt33a, Fgfr2, Zfp759, Iffo2, Sf3b1, Pelo, Rad51b, Xlr3b, Lamp2, Actl7b, Tcea2, Copg1, Il1b, Dynlt3, Gpr25, Itga2, Dhfr, Zbed4, Rph3al, Ccl6, Tmem184a, Hps6,
Arl6ip5, Pygb, 2810408A11Rik, Kcng3, Zfp473, Plaur, Mmp16, Plxdc2, Rgs20, Rars2, Svil, Tox2, Fam107a, Polr3b, Bend3, Appl2, Sycp2l, Gabarapl2, Zfp788, Xpo4, Ctsl, Cul1, Lonp1, Fcrl2, Stx5a,
Syna, Olr1, Nt5c3b, Plekha2, Tgfbr2, Gigyf2, Cab39, Zdhhc16, Rbsn, Mat2b, Ost4, Skp2, Mrps12, Bub3, Drc11, Xpa, Gm17606, Gdf5, Flcn, Mier3, Chrna1, Eif3l, Git2, Timm8b, Sirpb1a,
Enox2, Tmed6, Esp6, Nfkbil1, Mif, Ppp1r9b, Acmsd, Tulp1, Tut4, Pik3r5, Tnfsf18, Hbs1l, H2-Q2, Fto, Gm20695, Ier5, Rfxank, Lmo3, Cnnm1, Kynu, Has2, H2-Aa, Cilp, Kcnd3, Tnc,
Plekhh1, Taldo1, Slco1b2, Cox4i2, Pcdhb22, Sike1, Abcb1a, Hoxa9, Garem1, Lsm3, Agrn, Rfx5, Pptc7, Rasgrp2, Mycn, Swsap1, Prss27, Il1rl1, Rcan2, Eepd1, Lemd3, Itpripl2, Ezhip, Snrpb, Gin1,
Dnajc5g, Mrps31, Fam220a, Med17, Foxa3, Ccdc91, Clec1a, Vcf2, Slc15a5, Tex46, Shf, Apbb2, Catsperg1, Pld2, Gapdhrt, Smad9, Fbxw8, Mtif2, Pank1, Clec2i, Prima1, Aanat, Thap11, Khnyn, Cel,
Mapkap1, Ak6, Pals2, Ttc4, Omp, Usp20, Chchd5, Slc39a8, Skic3, Iqgap1, Or2r11, Scai, Gnao1, Acp7, Arpp21, Klc2, Kdm1b, Ube2q2l, Wdr81, Izumo1r, Simc1, Senp5, Zfp1, P2rx4, Iqcc,
Ppp4r1, Sprr2b, Anxa2r2, Tjap1, Cep131, Ugt2b34, Slc30a6, Lhpp, Plcxd1, Meltf, Ubqln2, Lrrc4c, Kif2b, Ppp2r5e, Eif3a, Ankrd37, Faxdc2, Aldh16a1, 4933428G20Rik, Rabepk, Ca10, Gdf10, Trav14n-3, Sntg1, Srms,
Slc25a17, Dhrs7, Gm10800, Dtwd1, Trim30b, Nrip3, Rad51ap2, Armc10, Cep104, Sp3, Prorp, Fhit, Usp12, Ero1a, Stpg4, Ing3, Gm17175, Srcap, Ankrd2, Dstn, Ttll8, Myh9, Egr2, Tcaf2, Zfp354a,
H2-Q10, Gpnmb, Or8s5, Sap30, Nde1, Fem1a, Tle6, Trp53inp1, Trh, Cdc42se1, Hsf1, Gdpgp1, Mrpl21, Creg2, Msantd2, Chst9, Slc16a14, Sp2, Snrpd2, Prnp, Cops4, Fgg, Alkbh7, Pagr1b, Cd59b,
Rnf6, Taok1, Ankrd13c, Inf2, Hrob, Oxld1, Nomo1, Psmd14, Kcnk15, Prr33, Aste1, St13, 2210418O10Rik, S1pr1, Otx1, Psmd11, Slc60a2a, BC048507, Irgm2, Mup10, Tm2d3, Icmt, Vps33b, Ankrd26, C5ar2,
Mto1, Sdsl, Btbd19, Gm20537, Ush2a, Pgghg, Cstad, Ccdc63, Asap2, Cyp2d22, Cep250, Plcd1, Angptl3, Vcp, Hepacam, Zfp1003, Odf2, Eif4a2, Capn10, Avpr1b, Metrnl, Endod1, Elfn1, Tmco6, Apof,
Kmt5c, Litaf, Amd1, Dkkl1, Msl3, 4930404H24Rik, Upb1, Slc27a2, Ccdc159, Edem1, Prrg2, Hspa2, Tex19.2, Sbk2, Trib2, Rab24, Eif6, Numb, Commd3, Ctsf, Yif1a, Snx22, Sv2c, Ntrk1, Map2k5,
Phtf2, Plin2, Oas1c, Aif1l, Tuba3a, Rfx8, St3gal3, Impg2, Cysltr2, Gabrr2, Dennd6b, Mgat4c, Atp1a3, Vkorc1l1, Vmn1r191, Htr1a, Slco1a4, Vps37b, Lamtor2, Mars2, Ubqln3, Mtres1, Hbq1a, Uggt1, Mark1,
Or10d3, Itih3, Mzb1, Serpina3g, Abhd8, Dennd4c, Purg, Fsip2l, Tpmt, Grik3, Irak2, Ltb4r1, Reln, Kcna6, Nup35, Gm37988, Vdac3, Efhb, Brinp2, Dnajc12, Pcdh12, Fdx2, Sertad3, Tbc1d12, Arpc5,
Pycr3, Smim24, Ccdc8, Aurkb, Shroom4, Polq, Mroh3, Ddx23, Rcbtb2, Sdc4, Arhgap28, Traj32, Zkscan17, Ctnnbl1, Adsl, Degs1, Ctbp1, Rab29, Stt3b, Pfpl, Aldh3b3, Trbc2, Csrnp2, Rimklb, Hus1,
A730061H03Rik, Wasf2, Sall4, Ipp, Phpt1, Aldh1a2, Zc3h18, Gpr63, Gpr20, Paqr7, Gtf3a, Pir, Cxadr, Dpf1, Tex13c2, Wdr83, Serpinb12, Gtpbp4, Rarres1, Iglj1, Slc17a7, Pgf, Supv3l1, Ebf3, Npr1,
Pax5, Actr3, Gm28557, Zranb3, Saxo2, Zfp185, Ighv1-52, Dmxl1, Snx16, Themis, Slc4a1ap, Gemin7, Tril, Trim46, Pygl, Top2b, Tuba1b, Pwp1, Phyh, Gm11042, Tmem11, Mycbp, Pcdhga2, Lyz2, Kat5,
Trim15, Camkv, Haghl, Ccdc170, Rxfp4, Sephs1, Evc2, Amigo2, Plekhf1, Uty, Tmem218, Acss1, Snrpb2, Hamp, Kdelr3, Ascc3, Stam, Gm15217, Tgtp1, Gpx8, Gprc5b, Hmgn3, Gcc1, Coa6, Guf1,
Psd, Trbv1, Cntnap4, Ltk, Trim29, Oprl1, Mtmr11, Hspa12a, Prrg3, Dnajc19, Asap1, Gm20532, Dyrk1a, Acy1, P2ry2, St14, Apobr, Gm20509, Rsph14, Adcyap1r1, Cdca3, Tmem232, C1ra, Palm3, Ube2d1,
Tmx4, Serinc4, Kcnj8, Zscan2, Slc38a11, Cdkn2a, Neil3, Gaa, Adipoq, Prmt6, Gsto1, Sack1g, 1700102P08Rik, Baz2a, Traj47, Ndufa13, Elmo3, Dpm2, Urb1, Tdrd12, Gm6899, Ube2r2, Hydin, Fhip2a, Gatad2b,
Ccr7, Cd83, Luc7l3, Adrb3, Aplnr, Gmeb1, Speer4c2, Cyp4a32, Baalc, Tdrd9, Ugt2a2, Pfkfb1, Cnot1, Tppp3, Strn3, Tiparp, Ttpa, Ppfibp1, Pilra, Megf11, Trip6, Lsm7, Zmym1, Coprs, Ypel3,
Itk, Zswim7, Lrrc31, Gm20661, Septin4, Bsx, Phox2a, Raph1, Specc1l, Stmn2, Pla2g3, Krt87, Ugcg, Gstm7, Ly9, Cracdl, Drgx, Nedd4l, Lin28a, Adh4, Kif2a, Fam3b, Gm8206, Nipal3, Map7d1,
Ccdc17, Keg1, Ddx1, Tlr3, C2cd4a, Pramel12, Dmd, Tnip1, Aspdh, Fgfr1op2, Prpf39, Adarb2, Defb28, Sdc2, Kctd5, Mthfsd, R3hcc1, Gm10941, Muc20, Vps26b, Gm9922, Gemin6, Rras2, Zfp619, Cd82,
Cpsf1, Dhrs4, Ighv8-8, H1f1, Loxl3, Cntnap3, Nol7, Tubg1, Armc9, Celsr2, Gps1, Ntan1, Vmn1r11, Hspb2, 6030469F06Rik, Fgd3, Ddi2, Stmn1, Birc2, Acd, Rubcn, Pcyt1b, Osbpl11, Mga, Pnkd,
Prelid3a, Srgn, Zfp558, H2ac12, 4933402D24Rik, Il34, Dach2, Ssmem1, Slc26a3, Alox12e, Csmd1, Ifit3, Tsku, Myl2, Col18a1, Dmbx1, Hnrnph3, Slc22a1, Tnfrsf23, Foxc1, Cmss1, Tmub1, Mplkip, Tasp1, Aatf,
Neurog3, Slc3a2, Serpinb6c, Sec14l2, Prss52, P3h4, Smlr1, Dnaaf6, Asb10, Mtss1, 2610028H24Rik, Pkd1l2, Elof1, Mtfmt, Lrg1, Akr1b8, Fnbp1l, Elavl4, Mfsd2b, Alb, Gm49342, Cib3, Kmt5a, Pno1, Ifngr1,
Cbl, Syngap1, Gstcd, Gm20521, Paox, Eng, Atp11b, Mrpl46, Slc6a2, Pfkm, 9830107B12Rik, R3hdm2, Rhox6, Eme1, Egfl6, Zfp334, Decr2, Sphk1, Tdh, Lhx4, Zcchc14, Pcid2, Rbak, Rcn2, Znrd2,
Slu7, Tbc1d8, Fnbp1, Plekhg4, Nudcd3, Srd5a1, Tmem186, Traf3, Tnfrsf1a, A730071L15Rik, Slc25a46, Dlst, Gpr34, Eif2ak2, Dusp5, Ppp1r27, Rnaseh2a, Urgcp, Prdx6, Osgep, Eefsec, Stpg3, Sec61g, Ogt, Mtnd2,
Ssr1, Kmo, Agtr2, Ccdc68, Ascc2, Trim8, Cpz, Myl12b, Ap4e1, Cdk8, Eif3i, Actn3, Zfp329, Isg20, Rad51ap1, Htatip2, Ms4a6d, Nos2, Dennd2b, Gnb3, Zfp953, Oxtr, Pdzd4, Utp11, Nmrk2,
Slc5a5, Ubac2, Nfe2l2, Tpbgl, Ffar2, Mrpl20, Fbxl2, Dusp23, Plxnb2, Azgp1, Nupr1, Ercc2, Eif2s3y, Ssh1, Trappc5, Ranbp10, Nfe2l1, Fn3krp, Slc60a1, Syt13, Snx18, Zbtb24, Rgs22, Dynll2, Tex50,
Gm19684, Hmgcl, Btaf1, Rrp8, Ccdc60, Gkap1, Hdhd3, Acsbg3, Has3, Igfbpl1, Fmc1, Krt25, Trip4, Incenp, Zfyve27, Pcdh18, Cog8, Tsc22d2, Eps8, Aldh3b1, Adat2, Drc3, Pgrmc2, Tmem117, Or6e1,
Nup205, Pwwp2a, Slc25a43, Alad, Endov, Taok3, Stat5a, Napa, Ier2, Slc4a11, Akap8, Olfm3, Znhit1, Stx7, Rmdn3, Ctnna1, Gmppb, Zfp791, Nudt21, Inpp5k, Zcchc18, Nampt, Npas2, Trim23, Tspyl2,
Gm3604, Ccdc136, Crybb1, Tex22, Cit, Cutc, Cyp24a1, Ptk2, Taf15, Zfr, Spns1, Tcte3, Ube2v1, Galnt12, Slc12a8, Fam98a, Casp8, Dpp4, Gm10563, Nlrp4c, Iqsec1, Rusc2, Ammecr1, Chrna10, Ap4m1,
Ppp1r42, E230025N22Rik, Tpd52l2, Tmem179b, Igkj4, Crocc2, Prr14l, Spcs2, Trgv7, Gm9837, Lrch4, Dusp7, Fbxw19, Ddx28, Il19, Eno4, Nopchap1, Cxxc4, Lad1, Tmem39a, Gm26965, Gm5627, Gpr21, Prss42, Bok,
Phf24, Polr3gl, Ttc9c, Gas2l1, Ago3, 4921528I07Rik, Cxcr3, Cstf1, Spn, Ctnnd1, Pcdh8, Ubash3a, Trbv3, Fam181b, Myo10, Pim2, Gm10718, Fads6, Ndufs4, Mrrf, Cox18, Cyp2f2, Rtp2, Fgf7, Ppp1r21,
Calhm2, Zbbx, Npat, Zfp524, Slc22a3, Gabrb3, Myog, Cib1, Pcf11, Eif5, Tnr, Entpd1, Tssk6, Ninj1, Mrpl51, Pbx1, Meiob, Snx5, Itgb8, Slamf8, Cnnm3, Glb1l3, Plek2, Ehd4, Syngr3,
Tnfsf14, Zmat2, Dhrs9, Calcr, Iqank1, Khdrbs3, Mtnd1, C1qtnf6, Shisa6, Gprin3, Zglp1, Washc3, Serpinb2, Catsperz, Sar1b, Magel2, Slc35a2, Timd5, Gsap, Alox5ap, Ky, Sf1, Adprh, Tomt, Mtarc1,
Ptges3l, Fam114a1, Pkn2, Tnk1, Ephx4, Cnnm2, Pik3r6, Tmem161b, Vdr, Prkch, Skap1, Trbj1-6, Tcstv6a, Adamts4, Akr1c6, Cyp3a59, Gnptab, Ank2, Spdye4b, Csnk1a1, Nkain2, Kcnc2, Ccnt1, Pyurf, Art3,
Il20ra, Trav6-3, Mmgt1, Spata18, Ppard, Orc1, Gata1, P2rx2, Clec2g, Tigd5, Alg1, Or13p5, Spsb2, Prr5, Commd7, Veph1, Slit2, Tmem170, Dnajc25, Rai14, Ctdnep1, Slc15a3, Pclo, Nbl1, Prpf18,
Cfl1, Tssk3, Sdr42e1, Pikfyve, Slc25a16, Clca4b, Cul5, Rtl9, Washc4, Pcnp, Rbm28, Ndufv3, Myc, Tifab, Upf2, Aurka, Exosc1, Mapt, Ptges, Fbxl7, Stk24, Zc3h7b, Fgf13, Them7, Wfdc12,
Ripply1, Tbc1d2, Pgrmc1, Ano1, Tmem204, Nr4a3, Nat8f5, Zkscan2, Gimap5, Mark2, Zfp641, Cebpz, Cblc, Lzic, Tmem217, Hrc, Lpar5, 9930111J21Rik2, Zfp944, Psmf1, Ugt2b1, Zbtb1, Cnot2, D430019H16Rik, Krtap10-33,
Rtkn2, Il23a, Arg1, Set, Pip5kl1, Mettl25b, Tbx6, Rspo3, Slc38a9, Rtf1, Pcdh7, Ofd1, Lpar6, Bard1, Gpr143, Tmem179, Bglap3, Lars1, Dok1, Fastkd2, Sco2, Mfge8, Ccnb1, Zfp59, Ncbp3,
Rps29, Sytl1, Znhit6, Drd4, Ces1d, Ciapin1, Cdc42se2, Fbln5, Lzts3, Pthlh, Cyp2c29, Iglc2, Nanos1, Shpk, H2az2, Srarp, Etnppl, Arhgef10l, Pip4k2a, Serpina3c, Rnasel, Gm29394, Calm1, Rpusd4, Ints5,
Cenpm, Asb12, Dnah7a, Pex19, Mettl16, Hsd17b12, Npnt, Glt28d2, Eif1ad, Rbm33, 9130213A22Rik, Gm42878, Irx2, Kiaa0895, Ttc9b, Map3k6, Crem, Tspan11, Slc7a7, Tm4sf5, Elmod2, H2bc14, Inha, Slc16a13, Crygc,
Atp13a2, Guca2a, Supt4a, Sh3gl3, Gart, Col26a1, Ccdc89, Asic4, Supt6, Vps4b, Slc45a3, Pgap4, Adpgk, Banf1, Pold2, Ddx25, Ppef2, Ctsa, Tspyl4, Fgfrl1, Slc25a28, Ndc1, F10, C2cd2, Gm9918,
Armcx2, Cpap, Fkbp14, Or2o1, Pik3c2a, D430041D05Rik, Ccdc93, Rnf115, Glyr1, Acot4, Gdf3, Fermt3, Kif1a, Slc2a1, Supt20, Zfp39, Carhsp1, Sardh, Cabcoco1, Xrcc2, H2ac13, Pdrg1, Tmem151b, Nhlrc3, Slc41a1,
Zfp760, Thumpd3, Adamtsl5, Fga, Crxos, Pgk1, Ramp3, Srbd1, Ndufaf7, Dtd2, Zfp879, Hal, Rab30, Zdhhc8, Dnah14, Fmo2, Ttc8, Cldn3, Septin7, Ndst4, Pde7b, Uevld, Gdpd2, Tollip, Rab19,
Daam2, Zfp982, Calml4, Lep, Pdlim7, Zswim3, Enpp6, Lysmd2, Izumo4, Crtam, Tet3, Ddx52, Prom2, Rasa4, Cnrip1, Mrpl19, Tha1, Nat8l, Ebpl, Csn1s2b, Smim15, Xkr9, Pcdhb4, Cmtm3, Cyp2w1,
A030005K14Rik, Nras, Vps9d1, Coro6, Ccdc40, Supt5, Tnfaip8, Cntd1, Glce, Usp18, Emp3, Samd8, Pde4d, Map6d1, Eef1akmt2, Zeb2, Zfp160, Cdca4, Mterf1b, Gna15, Nsfl1c, Kcnq1, Tmem252, Mgat2, Prdm9,
Rdh12, Hdac8, Foxs1, Slc35f1, Obox6, Sec24c, Slc2a6, Ap1g1, Uba7, Rab5a, Arhgef10, Fitm1, Smg9, Gnat2, Prn, Zfp839, Serpini1, Rasl11a, Slc17a9, Spry2, Cdc14a, Mid1ip1, Gipc3, Bckdhb, Slc52a3,
Mtap, Nim1k, Nup42, Rhbdd3, Zc4h2, Fam219b, Tctn1, Prkacb, Marcksl1, Abcc1, Lpcat3, Entrep2, Tmod2, H2ac18, Tmco1, Med21, Abcg8, Gabra1, Dlec1, Gcnt2, Ntpcr, Psmb10, Tmem101, Ptpro, Hpse,
Pigb, Ankrd40cl, G530012D18Rik, Ms4a10, Dmxl2, Hbegf, Plxnc1, Ccdc14, Max, Snx17, Camk1d, Syt9, Kazn, Evi5, Pfn4, Ripk2, H2bc9, Nicol1, Rnd1, Anks4b, Pax7, Peds1, Polr1e, Nfatc3, Nr1d2,
Zfp184, Hnrnpa0, Clec2d, Gk, Cenph, Cfhr2, Arfrp1, Sntb1, Ptn, Lrrc43, Hid1, Zbtb22, Cdr2, Engase, Fcnb, Brinp1, Zmym5, Tcf20, Chd8, Dbil5, Cyp8b1, Catsper1, Zdhhc21, Stim1, Zc3h11a,
B3gnt3, Kmt2a, Lmbr1l, Stk17b, Nap1l4, Brms1, Ilk, F8, B3gat1, Ldhc, Sp9, Snx21, Klhdc8a, Prss33, Ppm1g, Prkn, Acad8, Vsx2, Dram1, Myo5c, Cbx6, B3gat2, Efhd2, Timm10b, Shprh,
Anks3, Auts2, Slc22a14, Prss39, Scnm1, Gclc, Gm17651, Gemin2, Cyp4f37, Tnfsf10, Dach1, Cpne8, Zfp652, Xaf1, Tbc1d15, Spmip2, Tbce, Kif11, Thap4, Sccpdh, Pear1, Rack1, Ift172, Nfrkb, Lrrc34,
Rcor3, Ppp1r3c, Prdm13, Il1rn, Vcpip1, Kif1b, Stk26, Nrde2, Ube2e1, Glra1, Ppp1r14a, Arrdc2, Iqcb1, Gm28051, Or8g2b, Cfap46, Ccdc57, Rad23a, Spag8, Fam227b, Aasdh, Nek10, Man2a1, Prdm14, Nox1,
Hinfp, Ap2b1, Gm20449, Mymx, Tia1, Trbj1-3, Raly, Sbsn, Tmem216, Zfp850, Ankrd9, Nlrc4, Emp1, Trav15-1-dv6-1, Six4, Nfs1, Stfa3, Efna3, Irf6, Itgb1bp1, Mterf4, Elovl6, Diaph1, Usp24, Tmem126a,
Zscan25, Ino80e, Tgfb3, Smim26, Col27a1, Comtd1, Fau, Slc22a30, Abhd16a, Slc25a2, Katna1, Nckap5l, Zfp426, Parp11, Acat1, Fnip2, Mark4, Rgl1, Zfp438, Igfbp6, Rtkn, Ropn1l, Ablim2, Gm5784, E2f5,
H2-Oa, Nosip, Trbj2-2, Mzt2, Dgcr6, Rbm8a, Cops2, Patj, Vps54, Zfp989, Trbj1-5, Cyyr1, Tbc1d10c, Selenbp1, Sel1l3, Arhgap36, Trpv3, Spmip1, Nalf1, Noct, Rab3ip, Fat4, Atrn, Qrfp, Cfh,
Inhca, Rab21, Taf8, Klhl31, Eif2ak3, Mtnd5, Whamm, Rnf111, Map6, Hcst, Cd37, Usp33, Nell2, St8sia3, Eif2b5, Tbx2, Rnf114, Atp1a4, Zbtb5, Gab3, Nat10, Brd2, Wdfy3, Ddx21, Slc68a1,
Nid1, Ndufb11b, Necab1, Dnajb2, Rnf2, Adamts17, Yrdc, Serpinf2, Fam241a, Ralgps1, Fbxo4, Ankrd17, Gpc2, Nfatc4, Cd40lg, Arhgef11, Garin1b, Pdk4, Palmd, Fbxo40, Fbxl17, Esr2, Ccdc9, Mbd5, Ldlrad4,
Itgb7, Nin, Ebi3, Mettl26, Fubp3, Lrrc58, Stag2, Rnf8, Tmem161a, Knl1, Lypd1, Ednrb, Mrap, Eif4a1, Rilpl2, Igfbp5, Derl1, St8sia2, Cpt1c, Caln1, Cped1, Gck, Dnmt3a, Lgals8, Cacna1d,
Traf7, Rab27b, Gata3un, Dux, Atg16l2, Chm, Hjv, Arsb, Sspn, Pcdhgc4, Zfp57, Gata3os, Brd9, Ang, Ca5a, Gm4884, Donson, Coq8b, Gpr33, Tmem125, Col1a2, Sh3bgr, Swap70, Tbata, Fchsd2,
Mtcl1, Ly6k, Tspan12, Galp, Khk, Gm10271, Zhx2, Rap1gap2, Stom, Gdpd5, Nrk, Plod2, Msn, Zranb1, Mrpl3, Pea15a, Uba2, Tab1, Nhlrc2, Aebp1, Als2, Adamts5, Ist1, Mt2, Fbxo33,
Sufu, Trim71, Txnrd2, Ipo13, 1700018B08Rik, 9030612E09Rik, Hs3st3b1, Hs6st2, Adgrv1, Sting1, Parp3, Pgm1, Med9, Fgf21, Pdx1, Gins1, Lrrc14, Nsun5, Farsa, Il15, Pa2g4, Hoxd3, Lyar, Dars2, Ninl,
Urah, Ccdc141, Acyp2, Arfgef2, Klhl5, Cxcr5, Gal3st1, Sun2, Ndufs3, Dnajc7, Tprn, Ndufv2, Prkar2a, Rab3d, Casp16, Uqcrc1, Aimp1, Abcd3, Tmem214, Kctd20, Cep89, Mecr, Phip, Ifnar2, Dtnbp1,
Slk, Il25, Hint2, Kpna4, Sdhaf1, Dtx2, Dek, Dock8, Sirpa, Pip4k2b, Boll, Rps18, Cdc42ep3, Fzd1, Baz1a, Hilpda, Oc90, Gas7, Zfp93, B130006D01Rik, Pon3, Vwc2, Zfp811, Gskip, Bcor,
Ckm, Nkpd1, Arnt2, Rfc3, Nupr2, Ssbp2, Dctn3, Nsmce1, Slc37a3, Slc25a25, Rpl29, Ap1b1, Bmpr2, Nudt3, Tcf7, Zmynd12, Hpcal4, Adgra3, Ppme1, Flt3l, Snrpn, Ighv5-6, Cacng3, Rffl, Scrn3,
Retsat, Etaa1, Snrnp35, Or10q1, Fam193a, Lrrc4b, Btn1a1, Smpx, Zbtb39, Sin3b, Ndufc1, Acsm2, Gfra3, Gpr18, Crygn, Narf, Mrc1, Stc2, Smim3, Gm11627, Ttc23l, Slc38a7, Izumo2, Nop2, Mad2l1,
Slc49a3, Gm5142, St3gal1, Pde1a, H2bc1, Klhl32, Traj38, Ptprm, Gorasp2, Ctu1, Blvra, Pcdhb15, Limd1, Ubn1, Tmem54, Sema6d, Cd79a, Btbd7, Prkab2, Samd14, Spata45, Slf1, Misp3, Zfp317, Klhl15,
Trappc3l, Gnaq, Serpinb5, Cyp21a1, Lamp5, Phldb2, Krtap5-5, Atf4, Mmp14, Clec4d, F3, Rnasek, Rrp9, Naa11, Uros, Rps21, Csf2rb2, Il17rb, Tmem37, Lzts2, Cpa2, Ecpas, Pcnx2, Sin3a, Tmem95,
Zfp719, Sgcd, Phf6, Dgcr8, Neb, Rtl8b, Rrs1, Pih1d2, Mdh1, Acadvl, Gzmb, Entpd5, Zfp687, Emilin1, Smim7, Rlbp1, Ptdss1, Srek1ip1, Snapc4, Cplx4, Insm1, Mesd, Hhip, Pik3ca, Dab2,
Habp4, Qki, Dpcd, Smim10l2a, Col8a1, Abcb4, Scrib, Flna, Usp3, Spx, Pof1b, Il12b, Tubgcp6, Cfap53, Lrrc15, Xylb, Irf7, Vkorc1, Lyrm1, Cables1, Otud1, Nbn, Ube2g1, Adra1b, Ino80b,
Zfp998, Pgbd5, Foxa2, Pnpla7, Mok, Otos, Smarcd3, Lrrc7, Acp2, Puf60, Toe1, Acaa1a, Heatr5b, Ache, Tcam1, Zfp703, Flii, Ankrd65, Hrh4, Hectd4, Echdc2, Nav3, Dna2, Rnaset2a, Cyb5d1,
Pitrm1, Aim2, Hadha, Ascc1, Gpr45, Tcf15, Tcn2, Bola2, Zik1, S100a4, Zfp777, Map2k2, Ttll7, Eef2, Kifc3, Ccl9, Khdc3, Ubl3, Gnl1, Pnck, Marchf11, Nexmif, Matn3, Otud6b, Gpr68,
Plpbp, Dnph1, Hspa5, Plekha4, Zbtb37, Gm11084, Ggn, Ttc39c, Fra10ac1, Tnfrsf19, Tnfsf13, Uba1, Nobox, Tpst1, Lrrc8c, Hip1, Dzip1l, Gm28778, Mamdc2, Chd1, Tmie, Tns3, Mtch1, Ddit4, Tes
